Gene list: Tonsil-L2-VEGFA+
Species: Homo sapiens
Database: Enrichr library Azimuth 2023
Set type: marker genes of a cell type
Resource: https://azimuth.hubmapconsortium.org/

Genes (9):
PTPRF, SFN, EPHA2, ERRFI1, CYP4X1, TACSTD2, COL16A1, CYP4B1, PLA2G2F
